Organism: Homo sapiens
Source: Harmonizome dataset HMDB Metabolites of Enzymes
Set type: metabolite
Association: protein-metabolite associations by manual literature curation
Measurement: association by literature curation

Genes (34):
- LIPG (lipase G, endothelial type)
- PNLIP (pancreatic lipase)
- MOGAT1 (monoacylglycerol O-acyltransferase 1)
- MOGAT3 (monoacylglycerol O-acyltransferase 3)
- DGAT1 (diacylglycerol O-acyltransferase 1)
- LIPF (lipase F, gastric type)
- LPL (lipoprotein lipase)
- MOGAT2 (monoacylglycerol O-acyltransferase 2)
- PNPLA3 (patatin like domain 3, 1-acylglycerol-3-phosphate O-acyltransferase)
- DGAT2 (diacylglycerol O-acyltransferase 2)
- CES1 (carboxylesterase 1)
- MGLL (monoglyceride lipase)
- MTTP (microsomal triglyceride transfer protein)
- APOB (apolipoprotein B)
- APOE (apolipoprotein E)
- APOA5 (apolipoprotein A5)
- CETP (cholesteryl ester transfer protein)
- P4HB (prolyl 4-hydroxylase subunit beta)
- LIPA (lipase A, lysosomal acid type)
- CEL (carboxyl ester lipase)
- PNLIPRP2 (pancreatic lipase related protein 2 (gene/pseudogene))
- CPT1A (carnitine palmitoyltransferase 1A)
- PNLIPRP1 (pancreatic lipase related protein 1)
- LIPE (lipase E, hormone sensitive type)
- SLC27A1 (solute carrier family 27 member 1)
- APOC3 (apolipoprotein C3)
- APOA1 (apolipoprotein A1)
- PNPLA4 (patatin like domain 4, phospholipase and triacylglycerol lipase)
- LIPC (lipase C, hepatic type)
- CPT2 (carnitine palmitoyltransferase 2)
- PLB1 (phospholipase B1)
- APOA4 (apolipoprotein A4)
- CPT1B (carnitine palmitoyltransferase 1B)
- CD36 (CD36 molecule (CD36 blood group))

Gene list: TG(14:1(9Z)/22:2(13Z,16Z)/22:6(4Z,7Z,10Z,13Z,16Z,19Z))
Link: http://www.hmdb.ca/metabolites/HMDB48205
